microRNA set: Highly expressed in Mesangial cell
Species: Mus musculus
Database: miEAA, Cellular miRNAome Highly expressed mature

microRNAs (14):
- mmu-let-7c-5p
- mmu-let-7f-5p
- mmu-miR-100-5p
- mmu-miR-10a-5p
- mmu-miR-10b-5p
- mmu-miR-143-3p
- mmu-miR-191-5p
- mmu-miR-21a-5p
- mmu-miR-22-3p
- mmu-miR-222-3p
- mmu-miR-27a-3p
- mmu-miR-30a-5p
- mmu-miR-92a-3p
- mmu-miR-99b-5p
